misfolded or incompletely synthesized protein catabolic process (GO:0006515)
Caenorhabditis elegans, WormEnrichr library GO Biological Process GeneRIF Predicted zscore

Set type: genes predicted for the term from their co-expression with genes already linked to it

Genes (200):
phat-6, unc-9, camt-1, adah-1, sqr-1, qui-1, Y71G10AR.4, nep-11, C34B4.2, hda-4, scl-3, pdfr-1, dbd-17, rskn-2, ndnf-1, sir-2.2, mgl-2, frpr-5, flp-14, DH11.5, pqn-25, txt-19, C32F10.4, T07F12.4, flp-18,
nlp-14, Y105C5A.15, acy-4, mrp-1, alh-5, nhx-4, wdr-23, let-756, nhr-130, ncx-2, nhr-45, pxl-1, idpp-16, unc-108, nhr-5, haf-7, C04E6.7, pho-4, klu-2, flp-19, abts-3, sma-10, fbxl-1, W05F2.7, T01E8.1,
pdf-2, arrd-18, syx-2, nfki-1, prk-1, phat-8, C44H9.5, ist-1, slo-2, F32B5.6, M04D8.7, F21D12.3, osgn-1, nhr-138, str-176, dmsr-1, Y15E3A.4, F45D3.2, trk-1, ZC581.9, ztf-17, abhd-3.1, nlp-3, F47G3.1, marc-5,
flp-7, cah-3, ipla-7, aakg-4, gpa-3, dlk-1, mboa-2, nhr-126, srr-4, nep-26, madf-9, K09E9.4, sbt-1, frm-10, K03A11.5, arrd-14, C02B8.12, npr-28, klp-4, mfsc-1, ilcr-1, kcc-2, lev-10, F28C1.3, lin-18,
F26A3.4, ZK470.2, aat-5, xbx-5, olrn-1, ncx-4, dgk-5, gpa-7, ptr-8, kin-1, T07E3.4, K02D10.1, F15A4.5, R02F11.2, aexr-3, tps-1, clp-4, kcnl-1, ppm-2, W01A11.7, hif-1, egl-4, del-9, klf-1, ptl-1,
F46G10.2, K05F1.6, nssp-2, ceh-18, hlh-11, lite-1, flp-13, ncr-1, pde-6, gap-1, tpa-1, nhr-88, nlp-80, flp-6, Y66D12A.24, ckr-2, glt-4, srlf-32, H06I04.6, pde-1, dmsr-8, deg-3, dop-2, nhr-70, ZK355.2,
seb-3, mef-2, azin-1, flp-3, mak-2, unk-1, H10E21.5, Y70G10A.3, saeg-1, ace-2, C26D10.6, pde-3, pde-4, ubc-8, F35B12.9, nhr-120, C45G7.13, nhr-4, cest-26, plc-1, mop-25.1, daf-5, dop-5, nhr-157, tax-6,
T22F7.4, faxc-2, fbxa-24, txt-8, T12A7.2, T08B1.4, eat-4, rbf-1, F47B8.2, F41G3.10, nhr-40, snf-3, flp-17, cyp-33C7, snt-5, lgc-50, gpcp-1, ncs-2, F32B5.7, F37A8.5, M02E1.1, R05A10.1, mrp-2, daf-4, scl-5
